Relations of Homo sapiens CCDC33 in MSigDB transcription factor motif sets, through Pathway Commons

CCDC33 has its expression controlled by FOXO4; NR3C1; POU1F1; RFX1; SMAD3; TCF3.